Organism: Mus musculus
Source: Alliance of Genome Resources curated wild-type expression
Aspect: anatomical structure
Further genes annotated only to more specific terms: 760

Genes expressed here (118):
- Abcf3 (ATP-binding cassette, sub-family F member 3): (TS23, RNA in situ) PMID:21267068
- Agrn (agrin): (TS22, immunohistochemistry) PMID:10842087; (TS24, immunohistochemistry) PMID:10842087; 2 more
- Ankrd2 (ankyrin repeat domain 2): (TS25, RNA in situ) PMID:10873377; (TS22, RNA in situ) PMID:10873377; 1 more
- Bambi (BMP and activin membrane-bound inhibitor): (TS23, RNA in situ) PMID:21267068
- Boc (BOC cell adhesion associated, oncogene regulated): (TS22, RNA in situ) PMID:11891987; (TS24, RNA in situ) PMID:11891987
- C1qtnf3 (C1q and tumor necrosis factor related protein 3): (TS23, RNA in situ) PMID:21267068
- Cacnb1 (calcium channel, voltage-dependent, beta 1 subunit): (TS20, western) PMID:40801641; (TS20, RT-PCR) PMID:40801641
- Camk2a (calcium/calmodulin-dependent protein kinase II alpha): (TS23, RNA in situ) PMID:21267068
- Capn2 (calpain 2): (TS22, RNA in situ) PMID:18415939
- Cdh15 (cadherin 15): (TS26, western) PMID:7605754; (TS20, RNA in situ) PMID:9675053
- Cdkn1a (cyclin dependent kinase inhibitor 1A): (TS28, RNA in situ) PMID:7863329
- Cdkn1c (cyclin dependent kinase inhibitor 1C): (TS21, knock-in reporter) PMID:28196404; (TS23, immunohistochemistry) PMID:11677056
- Cfl2 (cofilin 2, muscle): (TS28, western) PMID:10813634
- Chrna1 (cholinergic receptor nicotinic alpha 1 subunit): (TS20, RNA in situ) PMID:18252226; (TS23, RNA in situ) PMID:21267068
- Chrnb1 (cholinergic receptor nicotinic beta 1 subunit): (TS20, RNA in situ) PMID:18252226
- Chrng (cholinergic receptor, nicotinic, gamma polypeptide): (TS23, RNA in situ) PMID:16826520; (TS20, RNA in situ) PMID:18252226
- Clec3b (C-type lectin domain family 3, member b): (TS27, immunohistochemistry) PMID:9705231
- Cmklr1 (chemerin chemokine-like receptor 1): (TS22, immunohistochemistry) PMID:19996735
- Col13a1 (collagen, type XIII, alpha 1): (TS23, RNA in situ) PMID:21267068
- Crybg1 (crystallin beta-gamma domain containing 1): (TS23, RNA in situ) PMID:9716656
- Ctcf (CCCTC-binding factor): (TS21, RNA in situ) PMID:21288905
- Cxcl12 (C-X-C motif chemokine ligand 12): (TS21, immunohistochemistry) PMID:19462459
- Des (desmin): (TS22, immunohistochemistry) PMID:7532173; (TS21, immunohistochemistry) PMID:9428409
- Dmpk (dystrophia myotonica-protein kinase): (TS27, RT-PCR) PMID:9359635; (TS22, RNA in situ) PMID:15598648; 1 more
- Dner (delta/notch-like EGF repeat containing): (TS23, RNA in situ) PMID:21267068
- Ebf3 (early B cell factor 3): (TS24, knock-in reporter) PMID:24786561
- Ehmt2 (euchromatic histone lysine N-methyltransferase 2): (TS22, immunohistochemistry) PMID:23087213; (TS24, immunohistochemistry) PMID:23087213
- Eno3 (enolase 3, beta muscle): (TS22, immunohistochemistry) PMID:1525038; (TS24, RT-PCR) PMID:7556143
- Enpp4 (ectonucleotide pyrophosphatase/phosphodiesterase 4): (TS23, RNA in situ) PMID:21267068
- Epas1 (endothelial PAS domain protein 1): (TS23, RNA in situ) PMID:21267068
- Esrra (estrogen related receptor, alpha): (TS21, RNA in situ) PMID:9256346
- Eya2 (EYA transcriptional coactivator and phosphatase 2): (TS23, RNA in situ) PMID:21267068
- Fbxl22 (F-box and leucine-rich repeat protein 22): (TS23, RNA in situ) PMID:21267068
- Fgf5 (fibroblast growth factor 5): (TS22, RNA in situ) PMID:16123981
- Fgf6 (fibroblast growth factor 6): (TS22, RNA in situ) PMID:8344469; (TS22, RNA in situ) PMID:16123981
- Fgf7 (fibroblast growth factor 7): (TS22, RNA in situ) PMID:7655084; (TS22, RNA in situ) PMID:8186145; 2 more
- Fgf9 (fibroblast growth factor 9): (TS22, RNA in situ) PMID:16123981
- Fgfr1 (fibroblast growth factor receptor 1): (TS24, RNA in situ) PMID:1315677
- Fgfr2 (fibroblast growth factor receptor 2): (TS22, RNA in situ) PMID:7655084; (TS24, RNA in situ) PMID:7655084
- Fndc5 (fibronectin type III domain containing 5): (TS21, RNA in situ) PMID:12112469
- Galnt18 (polypeptide N-acetylgalactosaminyltransferase 18): (TS23, RNA in situ) PMID:21267068
- H2-T10 (histocompatibility 2, T region locus 10): (TS23, RNA in situ) PMID:21267068
- H2-T22 (histocompatibility 2, T region locus 22): (TS23, RNA in situ) PMID:21267068
- Hgf (hepatocyte growth factor): (TS21, RNA in situ) PMID:8408200
- Hkdc1 (hexokinase domain containing 1): (TS23, RNA in situ) PMID:21267068
- Hras (Hras proto-oncogene, GTPase): (TS22, RT-PCR) PMID:12589428
- Il16 (interleukin 16): (TS23, RNA in situ) PMID:21267068
- Jam3 (junction adhesion molecule 3): (TS23, RNA in situ) PMID:21267068
- Kcnj14 (potassium inwardly-rectifying channel, subfamily J, member 14): (TS23, RNA in situ) PMID:21267068
- Kcnk2 (potassium channel, subfamily K, member 2): (TS23, RNA in situ) PMID:21267068
- Lrrn1 (leucine rich repeat protein 1, neuronal): (TS23, RNA in situ) PMID:21267068
- Met (met proto-oncogene, receptor tyrosine kinase): (TS21, RNA in situ) PMID:8408200
- Mgst1 (microsomal glutathione S-transferase 1): (TS23, RNA in situ) PMID:21267068
- Mir23b (microRNA 23b): (TS20, RNA in situ) PMID:27471470
- Mir24-1 (microRNA 24-1): (TS20, RNA in situ) PMID:27471470
- Mki67 (antigen identified by monoclonal antibody Ki 67): (TS26, immunohistochemistry) PMID:40959964; (TS22, immunohistochemistry) PMID:40959964
- Mkln1 (muskelin 1, intracellular mediator containing kelch motifs): (TS22, RNA in situ) PMID:17049906
- Mmd (monocyte to macrophage differentiation-associated): (TS23, RNA in situ) PMID:21267068
- Msc (musculin): (TS23, RNase protection) PMID:9767165; (TS27, RNase protection) PMID:9767165
- Myf5 (myogenic factor 5): (TS27, RT-PCR) PMID:9359635; (TS28, RT-PCR) PMID:9359635
- Myf6 (myogenic factor 6): (TS27, RT-PCR) PMID:9359635; (TS28, RT-PCR) PMID:9359635
- Mymk (myomaker, myoblast fusion factor): (TS26, RT-PCR) PMID:23868259; (TS22, RNA in situ) PMID:40959964; 1 more
- Mymx (myomixer, myoblast fusion factor): (TS22, immunohistochemistry) PMID:40959964; (TS22, RNA in situ) PMID:40959964; 2 more
- Myod1 (myogenic differentiation 1): (TS28, RT-PCR) PMID:9359635; (TS27, RT-PCR) PMID:9359635
- Myog (myogenin): (TS21, RNA in situ) PMID:10559491; (TS21, RNA in situ) PMID:8408200; 2 more
- Myoz2 (myozenin 2): (TS23, RNA in situ) PMID:21267068
- Nacc2 (nucleus accumbens associated 2, BEN and BTB (POZ) domain containing): (TS23, RNA in situ) PMID:21267068
- Nefl (neurofilament, light polypeptide): (TS23, RNA in situ) PMID:21267068
- Nfia (nuclear factor I/A): (TS22, RNA in situ) PMID:9056636
- Nfic (nuclear factor I/C): (TS22, RNA in situ) PMID:9056636
- Nfix (nuclear factor I/X): (TS22, RNA in situ) PMID:9056636
- Nrap (nebulin-related anchoring protein): (TS25, immunohistochemistry) PMID:18792955
- Nrk (Nik related kinase): (TS21, RNA in situ) PMID:10559491
- Olfm1 (olfactomedin 1): (TS23, RNA in situ) PMID:21267068
- P2ry6 (pyrimidinergic receptor P2Y, G-protein coupled, 6): (TS27, immunohistochemistry) PMID:21413988; (TS21, immunohistochemistry) PMID:21413988; 1 more
- P4ha1 (procollagen-proline, 2-oxoglutarate 4-dioxygenase (proline 4-hydroxylase), alpha 1 polypeptide): (TS23, RNA in situ) PMID:21267068
- Pamr1 (peptidase domain containing associated with muscle regeneration 1): (TS23, RNA in situ) PMID:21267068
- Pdgfrl (platelet-derived growth factor receptor-like): (TS23, RNA in situ) PMID:21267068
- Pitx2 (paired-like homeodomain transcription factor 2): (TS28, knock-in reporter) PMID:17166778; (TS22, knock-in reporter) PMID:17166778; 2 more
- Pola2 (polymerase (DNA directed), alpha 2): (TS23, RNA in situ) PMID:21267068
- Pomc (pro-opiomelanocortin-alpha): (TS21, immunohistochemistry) PMID:29316344; (TS20, RNA in situ) PMID:29316344
- Popdc2 (popeye domain containing 2): (TS21, knock-in reporter) PMID:18189275
- Prkcq (protein kinase C, theta): (TS25, immunohistochemistry) PMID:8948582
- Rapsn (receptor-associated protein of the synapse): (TS20, RNA in situ) PMID:18252226
- Rarb (retinoic acid receptor, beta): (TS23, RNA in situ) PMID:21267068
- Rela (Rela proto-oncogene, NFKB subunit): (TS23, RNA in situ) PMID:21267068
- Rian (RNA imprinted and accumulated in nucleus): (TS23, RNA in situ) PMID:21855964
- Rxrg (retinoid X receptor gamma): (TS23, RNA in situ) PMID:21267068
- Scx (scleraxis scleraxis bHLH transcription factor): (TS20, RNA in situ) PMID:12168674
- Sema3b (sema domain, immunoglobulin domain (Ig), short basic domain, secreted, (semaphorin) 3B): (TS23, RNA in situ) PMID:8812066
- Serpinb6a (serine (or cysteine) peptidase inhibitor, clade B, member 6a): (TS23, RT-PCR) PMID:7608171
- Sgca (sarcoglycan, alpha (dystrophin-associated glycoprotein)): (TS28, northern) PMID:9196068
- Sh3bgr (SH3-binding domain glutamic acid-rich protein): (TS26, RNA in situ) PMID:10640719
- Shisa4 (shisa family member 4): (TS22, RNA in situ) PMID:17481602
- Six1 (sine oculis-related homeobox 1): (TS28, knock-in reporter) PMID:12834866
- Slc13a1 (solute carrier family 13 (sodium/sulfate symporters), member 1): (TS23, RNA in situ) PMID:21267068
- Slc8a1 (solute carrier family 8 (sodium/calcium exchanger), member 1): (TS22, knock-in reporter) PMID:11344090
- Smarcad1 (SNF2 related chromatin remodeling ATPase with DExD box 1): (TS26, RNA in situ) PMID:1489724
- Smtn (smoothelin): (TS23, RNA in situ) PMID:21267068
- Sostdc1 (sclerostin domain containing 1): (TS27, knock-in reporter) PMID:23994639
- Sox8 (SRY (sex determining region Y)-box 8): (TS20, knock-in reporter) PMID:19638316
- Spock1 (sparc/osteonectin, cwcv and kazal-like domains proteoglycan 1): (TS27, immunohistochemistry) PMID:10842087; (TS27, RNA in situ) PMID:10842087; 3 more
- Srsf10 (serine and arginine-rich splicing factor 10): (TS23, RNA in situ) PMID:21267068
- Stac3 (SH3 and cysteine rich domain 3): (TS21, knock-in reporter) PMID:23626854; (TS26, RT-PCR) PMID:23626854
- Stambpl1 (STAM binding protein like 1): (TS23, RNA in situ) PMID:21267068
- Stc1 (stanniocalcin 1): (TS21, immunohistochemistry) PMID:10810309
- Stim1 (stromal interaction molecule 1): (TS24, RNA in situ) PMID:18488020
- Tead4 (TEA domain family member 4): (TS20, RNA in situ) PMID:8702974
- Thbs4 (thrombospondin 4): (TS23, RNA in situ) PMID:21267068
- Timp3 (tissue inhibitor of metalloproteinase 3): (TS23, RNA in situ) PMID:21267068
- Tnni1 (troponin I, skeletal, slow 1): (TS23, RNA in situ) PMID:21267068
- Tnnt1 (troponin T1, skeletal, slow): (TS21, RNA in situ) PMID:11331973; (TS24, RNA in situ) PMID:11331973
- Tnnt2 (troponin T2, cardiac): (TS24, RNA in situ) PMID:11331973; (TS21, RNA in situ) PMID:11331973
- Tnnt3 (troponin T3, skeletal, fast): (TS24, RNA in situ) PMID:11331973; (TS23, RNA in situ) PMID:21267068; 1 more
- Trim54 (tripartite motif-containing 54): (TS24, RNA in situ) PMID:10953002
- Ttn (titin): (TS20, RNA in situ) PMID:8604138
- Wwtr1 (WW domain containing transcription regulator 1): (TS23, RNA in situ) PMID:21267068
- Zfp62 (zinc finger protein 62): (TS25, RNA in situ) PMID:8808410

Structure: limb musculature
Identifier: EMAPA:32700
Parent terms: part of limb; part of skeletal musculature
Child terms with annotated genes: forelimb musculature (194); hindlimb musculature (746); limb muscle (747)
